Organism: Drosophila melanogaster
Source: Gene Ontology annotations
Aspect: biological process
Evidence codes: IDA direct assay

Genes annotated directly (1):
- fj (four-jointed): involved in, IDA (part of protein phosphorylation) PMID:20434335

GO term: regulation of protein binding
Any process that modulates the frequency, rate or extent of protein binding.
Identifier: GO:0043393
Parent terms: is a regulation of binding
